Organism: Homo sapiens
Source: ChEA3 tissue library, breast
Content: genes co-expressed with the factor in samples of this tissue

Co-expressed genes (300):
ATG10, SH2D7, CCDC74BP1, RP11-461G12.2, RP11-886H22.1, FSCN3, NEK5, RPL13AP3, CDKN2A, PAICSP1, LIN52, RPL10AP2, POLR1C, PPIA, RP11-428J1.2, MSRB2, RAD1, RPL17-C18orf32, RP11-166B2.1, DDTL, RP11-691N7.6, RP11-819M15.2, SSX5, ERN2, RP11-234A1.1,
RNF39, MGC2752, SLC5A2, EIF5AL1, COX7B, AC005480.1, CTD-2521M24.4, PAN3, MAP3K13, COX17, RP1-228H13.1, NDUFB6, SENP5, CLCC1, RP11-382N13.1, RPL39L, CDHR2, MCUB, SLC4A1APP1, CXCL17, CMB9-22P13.1, RPS13P2, PDZD7, RP3-477M7.5, MTND6P9,
MTND2P18, CABP7, POLR2F, RHCE, RP11-820K3.2, CENATAC, SIX3, RP5-928E24.4, RP5-837O21.2, PSMB2, GRIN3B, SRD5A1, CSTB, CMC2, RP1-172B20.6, CTRL, RP11-451G4.2, BOLA2, ZIM3, RPL21P131, MPLKIP, MTND5P29, MTCO3P30, TBC1D8B, LSM5,
TIMMDC1, SKINT1L, COX20P1, P2RX5-TAX1BP3, NDST3, B3GAT2, MIX23, DOCK8-AS1, RP11-561B11.2, RP11-791G16.2, DNMT3A, RPL21P122, RP11-583F2.1, LRCH3, SLA2, RP11-546B8.5, TTLL7, RP11-345J4.5, HIF3A, LSM4, TSLIG1, AC111200.2, FAAP24, GIMAP2, RP11-346I3.2,
FAM124A, IFT80, CLVS1, SNX22, RAC1, FCF1, MTND2P33, IBA57, NEK8, CAMK1D, RP11-1109M24.13, RRN3P3, RP11-42L13.3, SNU13, APOOL, RP11-402G3.4, GBP6, CIMIP2A, RPS3AP26, SOX11, SCYL3, UBE2D4, CHST12, TMPRSS4, MTND6P24,
ELOC, PLSCR2, RAB27A, PTMA, GAPDHP72, RTCA, ANKRD45, WDR83, RP11-23E10.4, RP11-24B13.2, MRPL57, NME7, RPL5P9, CTD-2228K2.2, SI, PIGP, SUB1, AC025750.7, CTC-479C5.12, MTND4P34, ZNF284, MICOS10, STMND1, ZNF766, RHEB,
RTP4, CAMK2N1, ISY1, GPR82, RP11-163O19.16, PHKG1, PHC1, SEPHS1P7, CCDC127, TUSC1, OR6C76, SPC25, NKAP, MTND5P17, CEP41, AC016712.1, RPL12P1, MRPS35P3, CASKIN1, SPDYA, MTND4P24, LRP2BP, MTND5P33, MTND6P8, CRPPA,
NTPCR, MTND6P25, BCL2L15, RPL21P67, MRPS33, AC098826.4, CHST6, RP11-617J18.1, ZNF844, CARHSP1, DNAI4, SLC25A33, RAP1A, PMFBP1, PIAS2, ASB18, SRD5A3, OR10J7P, MTATP6P4, FMC1, RP11-266I3.1, ZCCHC4, MYH3, NOL9, RP5-994D16.11,
HS3ST1, UQCRHL, SCLY, PRXL2C, CHRAC1, MTND1P10, YIPF4, GTF2H5, RP11-468E2.4, NSUN6, GPR35, BRIX1, AL928654.7, MTND2P6, DMAC2L, AC007679.4, EFCAB11, VN1R92P, OR7E25P, RPS27P27, GPR37L1, RP11-1217F2.17, CFAP58, SAG, RP11-49K24.6,
ZNF383, AADACL2, RPL5P29, RP11-111M22.2, ZNF840P, DACT3, CYLC1, BOLA3, SETD6, MTND6P15, HYCC2, C1QTNF2, ZNF829, MRPL48, ZNF20, RBM11P1, TRIML2, MED6, LYRM4, GATC, RBM22P2, RP11-500M10.1, SLC13A1, RASGEF1B, OR2AL1P,
RP11-173A6.2, BTF3L4, ZNF268, AC005281.1, VRK3, ZNF26, KCNG4, RPL5P15, SLC7A14, HSP90AB7P, OR4K16P, RNASEK-C17orf49, TLCD3B, ZNF674, MTFMT, RP11-628J14.1, COMMD2, CPEB1, TTC39B, SNAPC3, RP11-65B23.3, RPL12P38, GS1-393G12.13, ERP27, GPN3P1,
MAS1, RGS21, AIM2, ZNRF2, ARMC10, RPS2P4, NSUN4, C18orf32, MTCO2P23, MTND2P14, LRRC4C, RSPH3, RXFP1, FAM120A2P, AC010886.2, RPL21P17, GTF2A2, ZNF793, RBX1, SLC7A9, RAD51D, RP11-2I17.1, ARHGEF39, TRIM59, MORN3

Transcription factor: ZNF573 (zinc finger protein 573)
